# Kinome_1901

Organism: Homo sapiens
Source: DSigDB
Evidence: kinase inhibitor profiling, Roche panel

Targets (18):
- AKT3 (AKT serine/threonine kinase 3): Ki 5.01187 nM
- AXL (AXL receptor tyrosine kinase): Ki 10.0 nM
- DYRK1A (dual specificity tyrosine phosphorylation regulated kinase 1A): Ki 2.51189 nM
- DYRK3 (dual specificity tyrosine phosphorylation regulated kinase 3): Ki 7.94328 nM
- MAP4K4 (mitogen-activated protein kinase kinase kinase kinase 4): Ki 3.98107 nM
- MELK (maternal embryonic leucine zipper kinase): Ki 5.01187 nM
- NTRK3 (neurotrophic receptor tyrosine kinase 3): Ki 12.5893 nM
- PHKG2 (phosphorylase kinase catalytic subunit gamma 2): Ki 12.5893 nM
- PIM2 (Pim-2 proto-oncogene, serine/threonine kinase): Ki 1.0 nM
- PKN2 (protein kinase N2): Ki 5.01187 nM
- PRKACA (protein kinase cAMP-activated catalytic subunit alpha): Ki 12.5893 nM
- PRKD3 (protein kinase D3): Ki 6.30957 nM
- PRKG1 (protein kinase cGMP-dependent 1): Ki 1.25893 nM
- PRKG2 (protein kinase cGMP-dependent 2): Ki 3.98107 nM
- PRKX (protein kinase cAMP-dependent X-linked catalytic subunit): Ki 7.94328 nM
- ROCK2 (Rho associated coiled-coil containing protein kinase 2): Ki 12.5893 nM
- STK3 (serine/threonine kinase 3): Ki 12.5893 nM
- TSSK3 (testis specific serine kinase 3): Ki 6.30957 nM
